# PMC2732591-1476-4598-8-64.nxml--Up inH-JNK L-JNK MAPK8

Organism: Homo sapiens
Source: Enrichr library Rummagene kinases
Set type: gene sets mined from supplementary tables of open-access papers
Resource: https://rummagene.com/

Genes (27):
- BASP1 (brain abundant membrane attached signal protein 1)
- SPINK1 (serine peptidase inhibitor Kazal type 1)
- PRKAR2B (protein kinase cAMP-dependent type II regulatory subunit beta)
- AGR2 (anterior gradient 2, protein disulphide isomerase family member)
- SPP1 (secreted phosphoprotein 1)
- PEG10 (paternally expressed 10)
- UBE2C (ubiquitin conjugating enzyme E2 C)
- INAVA (innate immunity activator)
- IGFBP3 (insulin like growth factor binding protein 3)
- NEBL (nebulette)
- AMIGO2 (adhesion molecule with Ig like domain 2)
- PLAC8 (placenta associated 8)
- SOX4 (SRY-box transcription factor 4)
- CD24 (CD24 molecule)
- CXCL13 (C-X-C motif chemokine ligand 13)
- S100A9 (S100 calcium binding protein A9)
- NTS (neurotensin)
- IER3 (immediate early response 3)
- AFP (alpha fetoprotein)
- S100A4 (S100 calcium binding protein A4)
- KRT19 (keratin 19)
- GALNT7 (polypeptide N-acetylgalactosaminyltransferase 7)
- HMGA2 (high mobility group AT-hook 2)
- TMED3 (transmembrane p24 trafficking protein 3)
- S100A8 (S100 calcium binding protein A8)
- CCL20 (C-C motif chemokine ligand 20)
- EGLN3 (egl-9 family hypoxia inducible factor 3)

Study: PMC2732591
